Organism: Homo sapiens
Source: DGIdb

Targets (32):
- IKZF1 (IKAROS family zinc finger 1): CIViC
- SLC29A1 (solute carrier family 29 member 1 (Augustine blood group)): DTC
- POLD2 (DNA polymerase delta 2, accessory subunit): inhibitor; ChEMBL
- BAX (BCL2 associated X, apoptosis regulator): NCI
- POLE2 (DNA polymerase epsilon 2, accessory subunit): inhibitor; ChEMBL
- PRIM2 (DNA primase subunit 2): inhibitor; ChEMBL
- POLA1 (DNA polymerase alpha 1, catalytic subunit): inhibitor; ChEMBL, TEND, TdgClinicalTrial
- MPO (myeloperoxidase): NCI
- SULT2B1 (sulfotransferase family 2B member 1): PharmGKB
- POLD4 (DNA polymerase delta 4, accessory subunit): inhibitor; ChEMBL
- ADA (adenosine deaminase): TTD
- NFE2L2 (NFE2 like bZIP transcription factor 2): DTC
- POLE3 (DNA polymerase epsilon 3, accessory subunit): inhibitor; ChEMBL
- SLC22A12 (solute carrier family 22 member 12): PharmGKB
- XIAP (X-linked inhibitor of apoptosis): NCI
- CD40 (CD40 molecule): NCI
- SLCO1B1 (solute carrier organic anion transporter family member 1B1): PharmGKB
- POLA2 (DNA polymerase alpha 2, accessory subunit): inhibitor; ChEMBL
- ATM (ATM serine/threonine kinase): JAX-CKB
- RRM2B (ribonucleotide reductase regulatory TP53 inducible subunit M2B): inhibitor; ChEMBL
- POLE (DNA polymerase epsilon, catalytic subunit): inhibitor; ChEMBL
- RRM1 (ribonucleotide reductase catalytic subunit M1): inhibitor; ChEMBL, GuideToPharmacology, TEND, TdgClinicalTrial
- DCK (deoxycytidine kinase): TdgClinicalTrial
- SMAD3 (SMAD family member 3): DTC
- ADH1A (alcohol dehydrogenase 1A (class I), alpha polypeptide): PharmGKB
- CYP2E1 (cytochrome P450 family 2 subfamily E member 1): PharmGKB
- PIK3CG (phosphatidylinositol-4,5-bisphosphate 3-kinase catalytic subunit gamma): NCI
- POLD1 (DNA polymerase delta 1, catalytic subunit): inhibitor; ChEMBL
- PRIM1 (DNA primase subunit 1): inhibitor; ChEMBL
- RRM2 (ribonucleotide reductase regulatory subunit M2): inhibitor; ChEMBL, GuideToPharmacology
- POLD3 (DNA polymerase delta 3, accessory subunit): inhibitor; ChEMBL
- CXCL12 (C-X-C motif chemokine ligand 12): PharmGKB

Compound: FLUDARABINE
